ITGB3 (integrin subunit beta 3)
Homo sapiens, TransmiR v3, literature

Repressed microRNAs (1):
- hsa-mir-150: PMID 23159943
